pelger-huet anomaly
Homo sapiens, Harmonizome dataset DISEASES Text-mining Gene-Disease Association Evidence Scores

OMIM mapping confirmed by DO. [SN]. (Human Disease Ontology, DOID_9631)

Set type: disease
Association: gene-disease associations from automated text-mining of biomedical literature
Measurement: association by text-mining

Genes (19):
- LBR (lamin B receptor)
- HGS (hepatocyte growth factor-regulated tyrosine kinase substrate)
- LMNB2 (lamin B2)
- RPS14 (ribosomal protein S14)
- LMNA (lamin A/C)
- LMNB1 (lamin B1)
- ASXL1 (ASXL transcriptional regulator 1)
- TET2 (tet methylcytosine dioxygenase 2)
- EMD (emerin)
- CSF1R (colony stimulating factor 1 receptor)
- PDGFRB (platelet derived growth factor receptor beta)
- EZH2 (enhancer of zeste 2 polycomb repressive complex 2 subunit)
- EGR1 (early growth response 1)
- RUNX1 (RUNX family transcription factor 1)
- IDH1 (isocitrate dehydrogenase (NADP(+)) 1)
- ALPG (alkaline phosphatase, germ cell)
- ALPP (alkaline phosphatase, placental)
- ALPL (alkaline phosphatase, biomineralization associated)
- WT1 (WT1 transcription factor)
